Organism: Mus musculus
Source: Mouse Genome Informatics, Mammalian Phenotype annotations of single-gene genotypes

Genes whose perturbation gives this phenotype (1):
- Thbs1 (thrombospondin 1): Thbs1<tm1Hyn>/Thbs1<tm1Hyn> PMID:19284971

Phenotype: decreased pulse pressure
decrease in the difference between systolic and diastolic blood pressure
Identifier: MP:0006266
Synonyms: reduced pulse pressure
Parent terms: is a abnormal pulse pressure
